storage vacuole
Homo sapiens, Gene Ontology annotations

A vacuole that functions primarily in the storage of materials, including nutrients, pigments, waste products, and small molecules.

Identifier: GO:0000322
Parent terms: is a vacuole
Aspect: cellular component
Evidence codes: IEA electronic annotation

Genes annotated directly (2):
- CDC42 (cell division cycle 42): located in, IEA
- STX4 (syntaxin 4): located in, IEA
